GO term: regulation of protein K63-linked ubiquitination
Species: Mus musculus
Database: Gene Ontology annotations
Description: Any process that modulates the frequency, rate or extent of protein K63-linked ubiquitination.
Identifier: GO:1900044
Synonyms: regulation of protein K63-linked polyubiquitination
Parent terms: is a regulation of protein polyubiquitination
Regulates: regulates protein K63-linked ubiquitination
Child terms with annotated genes: negative regulation of protein K63-linked ubiquitination (4); positive regulation of protein K63-linked ubiquitination (10)
Aspect: biological process
Evidence codes: ISO sequence orthology

Genes annotated directly (1):
- Sash1 (SAM and SH3 domain containing 1): acts upstream of or within, ISO PMID:23776175

Further genes annotated to more specific terms (14):
Birc2, Cep63, Cul3, Ddx3x, Gps2, Kctd10, Nod2, Parp10, Plaa, Ptpn22, Ripk2, Ube2n, Ube2v1, Ube2v2
